Organism: Xenopus laevis
Source: Gene Ontology annotations
Aspect: biological process
Evidence codes: IEA electronic annotation

Genes annotated directly (2):
- bcl6.L (BCL6, transcription repressor L homeolog): acts upstream of or within, IEA
- bcl6.S (BCL6, transcription repressor S homeolog): acts upstream of or within, IEA

Further genes annotated to more specific terms (7):
- ambra1.S (autophagy/beclin-1 regulator 1 S homeolog)
- brd4.L (bromodomain containing 4 L homeolog)
- brd4.S (bromodomain containing 4 S homeolog)
- foxo3.L (forkhead box O3 L homeolog)
- klhl25.L (kelch like family member 25 L homeolog)
- sh3rf1.S (SH3 domain containing ring finger 1 S homeolog)
- sox12.S (SRY-box 12 S homeolog)

GO term: regulation of T cell differentiation
Any process that modulates the frequency, rate or extent of T cell differentiation.
Identifier: GO:0045580
Synonyms: regulation of T lymphocyte differentiation; regulation of T-cell differentiation; regulation of T-lymphocyte differentiation
Parent terms: is a regulation of lymphocyte differentiation; is a regulation of T cell activation
Regulates: regulates T cell differentiation
Child terms with annotated genes: positive regulation of T cell differentiation (6); regulation of regulatory T cell differentiation (4); regulation of alpha-beta T cell differentiation (4)
